Other derangement of joint
Homo sapiens, Enrichr library PheWeb 2019

Set type: genes mapped to variants associated with a trait
Resource: http://pheweb.sph.umich.edu/

Genes (19):
HNF4G, ZNF831, LDLRAD3, RYR3, WDR41, GPR142, PP13004, MAPT, ADAMTS13, EEPD1, ECRG4, SLC2A6, CADPS, USP10, CRISPLD1, OR6J1, RAB28, SLCO4C1, FAT4
